Pathway: Receptor-type tyrosine-protein phosphatases
Species: Rattus norvegicus
Database: Reactome, Enrichment Map gene sets
Identifier: R-RNO-388844.1
Note: members projected from human orthologs

Genes (20):
- Il1rap (interleukin 1 receptor accessory protein)
- Il1rapl1 (interleukin 1 receptor accessory protein-like 1)
- Il1rapl2 (interleukin 1 receptor accessory protein-like 2)
- Lrrc4b (leucine rich repeat containing 4B)
- Ntrk3 (neurotrophic receptor tyrosine kinase 3)
- Ppfia1 (PPFI scaffold protein A1)
- Ppfia2 (PPFI scaffold protein A2)
- Ppfia3 (PPFI scaffold protein A3)
- Ppfia4 (PPFI scaffold protein A4)
- Ppfibp1 (PPFIB scaffold protein 1)
- Ppfibp2 (PPFIB scaffold protein 2)
- Ptprd (protein tyrosine phosphatase, receptor type, D)
- Ptprf (protein tyrosine phosphatase, receptor type, F)
- Ptprs (protein tyrosine phosphatase, receptor type, S)
- Slitrk1 (SLIT and NTRK-like family, member 1)
- Slitrk2 (SLIT and NTRK-like family, member 2)
- Slitrk3 (SLIT and NTRK-like family, member 3)
- Slitrk4 (SLIT and NTRK-like family, member 4)
- Slitrk5 (SLIT and NTRK-like family, member 5)
- Slitrk6 (SLIT and NTRK-like family, member 6)
